SCG2 (Homo sapiens): relations recorded in MSigDB transcription factor motif sets

SCG2 has its expression controlled by ATF1; ATF2; ATF3; CEBPG; CREB1; E4F1; FOXC1; HSF1; JUN; LEF1; MYOD1; POU6F1; STAT5A; TCF3.